microRNA: mmu-miR-471-5p
Species: Mus musculus
Database: DIANA-TarBase v9

Targets supported by HITS-CLIP (1):
Ahcyl2
